Organism: Homo sapiens
Source: Enrichr library Rummagene signatures
Set type: gene sets mined from supplementary tables of open-access papers
Resource: https://rummagene.com/

Labelled up (58):
ABHD5, ASB5, BMS1, CAPRIN1, CASQ2, CLGN, CREB1, DDX5, DHX15, E2F7, ECEL1, EIF4E, FBXL3, FMO1, FMO2, FTH1, GABRD, GART, GTF3C5, HAL, HSPD1, KCNJ10, KIAA0319, KIDINS220, KLHL32,
LMTK2, MCM9, MYPN, NBN, NEXN, NPC1, NUP54, OLR1, PDE6A, PDE6C, PIGF, PINX1, PKD1L3, PREPL, PTGR1, RLIM, RNF149, RNF19B, SSRP1, STRN3, SYBU, TARS3, TDG, TGFA, THEM4,
THSD7A, TMOD1, TSTD2, USP13, WDR43, WDR75, YTHDF1, ZFR

Gene list: PMC5993156-mmc7.xlsx-Table6 Buffalo Up Muscle A-Supplemental Table 6 Read Count And Q-Values Of MEI Impacted Genes With Increased Expression In Muscle In River Buffalo
Study: PMC5993156
